Organism: Homo sapiens
Source: Enrichr library PFOCR Pathways 2023
Set type: genes read from a pathway figure of a published paper
Resource: https://pfocr.wikipathways.org/

Genes (9):
- IRS1 (insulin receptor substrate 1)
- AXL (AXL receptor tyrosine kinase)
- GAB2 (GRB2 associated binding protein 2)
- GRB2 (growth factor receptor bound protein 2)
- RPS6KB1 (ribosomal protein S6 kinase B1)
- JAK2 (Janus kinase 2)
- IGF1R (insulin like growth factor 1 receptor)
- RPS6 (ribosomal protein S6)
- RPTOR (regulatory associated protein of MTOR complex 1)

Gene list: PMC7576205 F6
Study: PMC7576205
